# DNA strand invasion

Organism: Rattus norvegicus
Source: Gene Ontology annotations
Aspect: biological process
Evidence codes: IBA biological aspect of ancestor; IEA electronic annotation; ISO sequence orthology

The process in which the nucleoprotein complex (composed of the broken single-strand DNA and the recombinase) searches and identifies a region of homology in intact duplex DNA. The broken single-strand DNA displaces the like strand and forms Watson-Crick base pairs with its complement, forming a duplex in which each strand is from one of the two recombining DNA molecules.

Genes annotated directly (4):
- Rad51 (RAD51 recombinase): involved in, ISO
- Xrcc2 (X-ray repair cross complementing 2): involved in, IBA; IEA; ISO
- Dmc1 (DNA meiotic recombinase 1): involved in, IBA
- Rad51d (RAD51 paralog D): involved in, ISO

Further genes annotated to more specific terms (1):
- Psmc3ip (PSMC3 interacting protein)

Identifier: GO:0042148
Synonyms: Rad51-mediated strand invasion; strand invasion
Parent terms: is a DNA metabolic process; part of DNA recombination
Child terms with annotated genes: meiotic strand invasion (1)
